# King Denborough syndrome

Organism: Rattus norvegicus
Source: Rat Genome Database disease ontology annotations
Evidence codes: ISO sequence orthology

A myopathy that is characterized by distinctive facies, ptosis, downslanted palpebral fissures, widely spaced eyes, epicanthal folds, low-set ears, malar hypoplasia, micrognathia, high-arched palate, clinodactyly, single palmar crease, pectus excavatum, winging of the scapulae, lumbar lordosis, and mild thoracic scoliosis. Pathogenic variants in RYR1 have been found in some individuals with King-Denborough syndrome.

Genes annotated directly (1):
- Ryr1 (ryanodine receptor 1): ISO from ClinVar PMID:10051009 | susceptibility, ISO from OMIM

Identifier: DOID:0080990
Synonyms: Anesthetic-induced malignant hyperpyrexia in children; King syndrome
Parent terms: is a autosomal dominant disease; is a syndrome; is a myopathy; is a malignant hyperthermia
